6,7-dihydroxyflavone
Homo sapiens, DSigDB

Evidence: PubChem bioassay activity

Targets (4):
- ALOX15 (arachidonate 15-lipoxygenase): Potency 15.8489 uM
- POLK (DNA polymerase kappa): Potency 3.1623 uM
- HPGD (15-hydroxyprostaglandin dehydrogenase): Potency 17.7828 uM
- TP53 (tumor protein p53): Potency 1.9953 uM; Potency 2.5119 uM
